Transcription factor: MXI1 (MAX interactor 1, dimerization protein)
Species: Homo sapiens
Database: ChEA3 tissue library, endocrine glands
Content: genes co-expressed with the factor in samples of this tissue

Co-expressed genes (300):
ERMN, RBMY2FP, C1orf105, KRT1, RP11-34P13.16, CTD-2575K13.6, ZNF971P, RP11-344N17.12, CTD-2561J22.1, RP11-430H12.2, RP11-126O22.1, FBXO4, RP11-478C6.1, LLNLF-176F2.1, RP11-366M4.15, HNRNPA1P42, ATP6V0CP3, AC002075.4, SLC25A18, STX2, LIPC, YBX1P6, SLC6A11, GRM1, RP11-297L17.6,
ZUP1, FAH, RD3, TMEM11, SLC25A26, SPATA21, CIAO3, CELP, PRDX2P1, PIGC, RADX, DISP3, PCDHB16, BAHD1, HEMGN, CCDC197, BCAS4, TMC1, CTB-50E14.5, GMPR, SLX1B, THAP2, IZUMO2, RP11-570G20.1, CLEC1A,
RP11-175B9.2, RP11-291L22.9, MCRIP1, CLLU1, RP11-887P2.3, TCEA1P2, ANKRA2, IGHVII-23-1, MTND1P10, YBX1P10, HNRNPA1P8, SNCA, GSTO2, SLC6A16, RP11-599B13.6, MRPL12, KLHL35, FBXO43, PFN1P1, DNAJA4, CPS1, PTAFR, BTG3, TAF7, RUVBL1,
RTKN2, CASTOR3P, COG4, HBBP1, KLF3, EEF1A1P14, C16orf95, C14orf39, TBC1D17, RP11-100N21.1, BLVRB, PRRT3, KIF19, CHP2, FBXO7, SLC2A1, AC019109.1, RP11-624J6.2, RP11-52B19.10, RP11-544M22.13, ZRSR2, ICOSLG, SLC13A1, STRADB, ARPC1A,
AAMDC, DNAI7, POLR2G, FTH1P5, IQCC, FTH1P21, PITHD1, SCAND1, PANO1, TKFC, IMPA2, GADD45GIP1, MICU2, RPSAP54, PLEKHJ1, FAM47E, SLC25A39, MPP1, SULT1C4, ISCA1, TRMT6, RPS14P8, CELF5, ADH4, OCIAD2,
IARS2P1, SMYD4, KLHDC1, DDX55, ISCA1P1, BAG6, AC016712.1, SELENOK, ZNF667, C1orf50, WDR83OS, GSTT4, WDR17, SLC25A51, GABRA2, ZNF614, ARHGEF9, ZSCAN12, NFE2L2, SMPD3, RPL21P134, AMD1P4, AHI1, KCNN1, AC069542.1,
GTF2IP13, CETN2, BOLA2B, GOLGA8R, AC104389.1, FECH, KATNAL2, CHRNB4, PAM16, SLX1A, SDHAF4, KCNG1, AASS, LRRC37A, C18orf32, ZDHHC24, ZNF266, RPSAP44, SCAPER, MEFV, ZFP30, SEPTIN7P2, C1orf167, RP11-486A14.1, DCUN1D1,
ZC2HC1C, CICP27, PPP2R3B, WNK4, KRT18P59, MRPL22, RPL7P44, POMC, SIRT2, TRIP13, SEPTIN1, RP11-96C23.11, COA4, PGAM1P5, EPN1, ZNF347, AL513523.1, AL513523.2, SLC27A5, RBM8A, RNF125, GFAP, PRDM15, TRERF1, TSC22D4,
PRKN, ZNF547, HSPA12A, RP11-226E21.4, MIMS2, TAF1A, LA16C-3G11.7, VAMP2, F2RL3, AQP6, TOGARAM2, DGCR5, CRX, MAPK1, MED12L, AC139143.2, HAUS1, SPAG7, RPL7P23, CAB39, ANXA3, CFAP300, SFMBT1, KLHL36, GLB1L,
BOLA2, DENND1A, RP11-291L19.1, HBG1, CMB9-22P13.1, RAB36, MRPS11, QRSL1, CTD-2542C24.2, FTH1P16, YWHAQP5, PSME4, DDX25, SLC24A4, HBB, EIF2S2, PPIL3, CNEP1R1, CENPI, CCL22, HBG2, MITD1, ZNF286A, CCDC40, ZNF529,
INGX, SANBR, BKGD, RILPL1, TMEM158, ELAPOR1, SIRAL1, RHD, GLRX5, RP11-34P1.1, RP11-648O15.1, KLHDC4, FAM184B, CALM2P2, KIR3DX1, IRAG1, RAB8A, JSRP1, SLC36A2, CTC-260F20.3, SLC38A5, TCEA1, SLC35E2A, CLCC1, HBA2,
PLEKHM3, CYSTM1, BMAL2, FNBP1P1, IFT122, BPNT1, LAMTOR1, ZNF718, RP11-390M11.1, HBA1, PUS10, RP11-64C12.3, UBB, RPF2, CC2D1A, LTB4R, PRR23C, HSP90AB3P, C1orf35, AHSP, PSMD10P2, DOC2A, TNFRSF14, GRK3, DSG3
